Compound: PERHEXILINE MALEATE
Species: Homo sapiens
Database: DGIdb

Targets (11):
- AR (androgen receptor): DTC
- ATXN2 (ataxin 2): DTC
- CPT1B (carnitine palmitoyltransferase 1B): inhibitor; ChEMBL
- CPT2 (carnitine palmitoyltransferase 2): inhibitor; ChEMBL
- GPR55 (G protein-coupled receptor 55): DTC
- HTT (huntingtin): DTC
- IDH1 (isocitrate dehydrogenase (NADP(+)) 1): DTC
- MITF (melanocyte inducing transcription factor): DTC
- MTOR (mechanistic target of rapamycin kinase): inhibitor; ChEMBL
- NLRP1 (NLR family pyrin domain containing 1): DTC
- NPSR1 (neuropeptide S receptor 1): DTC
